Organism: Mus musculus
Source: miEAA, GO Annotations indirect mature

microRNAs (37):
- mmu-miR-23a-3p
- mmu-miR-34a-5p
- mmu-miR-17-5p
- mmu-miR-5101
- mmu-miR-199a-3p
- mmu-miR-27b-3p
- mmu-miR-146a-5p
- mmu-miR-15a-5p
- mmu-miR-106b-5p
- mmu-miR-129-5p
- mmu-miR-340-5p
- mmu-miR-146a-3p
- mmu-miR-455-3p
- mmu-miR-26a-5p
- mmu-miR-223-3p
- mmu-miR-181a-5p
- mmu-miR-34c-5p
- mmu-miR-24-3p
- mmu-miR-3082-3p
- mmu-miR-124-3p
- mmu-miR-139-5p
- mmu-miR-27a-3p
- mmu-miR-204-5p
- mmu-miR-34a-3p
- mmu-miR-135a-5p
- mmu-miR-338-3p
- mmu-miR-23b-3p
- mmu-miR-380-3p
- mmu-miR-30a-5p
- mmu-miR-211-5p
- mmu-miR-146b-5p
- mmu-miR-2861
- mmu-miR-133a-3p
- mmu-miR-30c-5p
- mmu-miR-24-2-5p
- mmu-miR-467g
- mmu-miR-136-5p

microRNA set: osteoblast fate commitment (GO:0002051)
